Organism: Homo sapiens
Source: Harmonizome dataset Klijn et al., Nat. Biotechnol., 2015 Cell Line Gene Expression Profiles
Set type: cell line
Association: gene-cell line associations by differential expression of gene across cell lines
Measurement: gene expression by RNA-seq

High expression (1338):
SCIMP, IL17RB, LOC100130950, IRF7, CMA1, UBA7, SP140, LGALS9, HLA-H, SEMA7A, CYTH1, HLA-E, HCP5, GPSM3, TRIM22, HLA-F, TAP1, LAMP3, PSMB9, PSD4, TET2, IL18BP, TRIM34, CBLN3, PSMB8-AS1,
CHDH, NIN, DHX58, FCMR, TREX1, VAMP1, TNFRSF1B, ANKRD44, ENTPD1-AS1, TBX21, SP110, AKAP13, HLA-L, EDRF1, ENTPD1, PTPN6, APOBEC3C, FNBP1, GPCPD1, ARHGAP17, NLRC5, OAS2, RAC2, FMNL3, CD74,
SIDT1, STAT1, TSPAN33, IFI30, BTG1, TFEB, LOC100506459, DGKD, SOCS1, MSL3, HVCN1, MX1, CHKB-CPT1B, NFKB1, MKNK2, TRAF3IP3, LAPTM5, BAX, THEMIS2, TNFRSF13C, TRIM69, MMAA, IKZF2, CCDC88B, CCDC32,
TACC1, IRF9, CHKB, ACAP1, AKNA, TMEM106A, SP100, ZBTB32, ANXA6, PLD1, TBC1D10C, CIMAP1B, MOB3A, PAOX, PTK2B, TRAFD1, HLA-J, CD22, MAP3K5, DENND1C, PARP10, UBE2L6, MAP4K1, MAP4K2, ISCU,
PTAFR, STAT2, NEK6, GMIP, POLD4, SMARCA2, LAP3, CMTR1, IRF5, CYBC1, CEPT1, NUDT18, CHRNE, LINC01547, LAG3, ANGPTL6, RCBTB2, CORO1A, TNIP1, IL16, APOBEC3F, LOC100131564, SNX25, XPC, SHFL,
RNF31, DOCK10, HCLS1, SLFN5, LPAR6, BTN3A2, SAMD9L, EMID1, RBM5-AS1, CD82, ZFAT, DTNB, KLHL18, NCF2, HLA-G, LIMD2, BTN3A3, PARP14, SEMA4D, RBM5, SLC25A23, FBXO46, NT5DC1, CACNB4, ATP8A1,
LOC554206, PATL2, PSMB8, CTSH, NICN1, STK10, CDC42SE2, DUSP2, CD58, RILPL2, TYK2, RABEP2, PPM1K, ARHGAP9, TBC1D22A, MYO1G, UBXN11, USP18, APOL3, APOBEC3D, MAST3, CLEC16A, PSME2, LOC283788, STAT6,
SEPTIN1, CPT1B, ARPC2, PCSK7, LRRK1, UNC119, PSMB10, TRAF1, CD27-AS1, DDB2, PLEKHO2, AGER, CD79A, MOB1A, SEMA3F-AS1, FBXW7, B3GNT2, WDR91, SNX11, LOC100289230, RASGRP1, PILRA, PHF11, KLHL3, TNFSF4,
CD27, TAPBPL, ITIH4, IL4I1, TMEM131L, USP30-AS1, ST3GAL2, USP4, ICAM3, IRF2, ETV3L, RIN3, TRIM38, PTPRCAP, MAP3K8, RINL, IGFLR1, MYO9B, TNIK, CSK, PFN1, TRIM21, C17orf107, CD101, KSR1,
MAN2B1, ZFAT-AS1, FCHSD2, AGBL3, TEP1, AGBL2, PRPF40B, PIP4K2A, CARINH, TLR6, HERC5, SNX4, MYD88, SLC25A45, SERPINB9, IFI35, TUBA8, RGS14, IFITM1, CCDC28B, TNFSF9, ZMAT3, MX2, NCKAP1L, BTN3A1,
HLA-A, RAPGEF1, RAB8B, LYSMD2, ARPC4, USP15, TRIM78P, PLCG2, PRKCH, LRP2BP, SLC15A4, LSM6, LOC100287329, SEPTIN6, ARHGEF1, HSH2D, ARPC4-TTLL3, SORL1, SIPA1, HLA-DOB, RABGGTA, VPS39, SEMA4A, PRKD2, NFKBIE,
GSDME, PAK1, LPXN, MBD5, LOC100129034, NBEAL2, DNAJB14, LCP1, ZC3H7A, MYCBP2, CYLD, CLEC2D, PASK, LAT2, TNFAIP3, WIPF1, TMC6, IZUMO4, CHFR, RFTN1, LNPEP, ORAI3, SETX, ITPR2, NCOA3,
LINC03040, TLK1, ISG20, FKBP15, SNX29, PARVB, OAS3, CPNE5, ITGAM, GEN1, TCIRG1, C1RL-AS1, FBXO6, POPDC2, AHSA2P, CLUHP3, SCART1, HLA-DMB, STARD4, GIPR, FERMT3, TMEM140, LINC00926, ITSN2, TNFSF13B,
RASSF5, IFIH1, ITGB7, FAS, PDLIM1, ITGB2, POLK, LOC100653247, TRIM5, MR1, TMSB4X, ARHGAP30, CCNI2, PIF1, RSRP1, CDKN1A, PRRT3, PIK3AP1, STRADA, BTAF1, SLC12A8, ARID5A, SNAI3-AS1, HLA-B, FRMD4A,
ADA, ARPC5, COL9A2, HEATR5B, GCGR, TMC8, DOK1, UPB1, VPS13C, WAS, PI4K2B, SLC15A3, LILRB3, ISG15, PLEKHO1, SH3KBP1, SIDT2, KCNN3, HLA-C, EVL, SP140L, LOC100049716, NFKBID, SUSD6, SH3BP2,
IQSEC1, IER5, POU2F2, SEC24C, DBNL, TRIM6-TRIM34, HTT, PVRIG, MTERF4, PIK3CD, ZNF318, HLA-DMA, TAP2, AP4B1, PDE6G, CCDC69, DUSP22, SFI1, TRANK1, SYNRG, NEK8, TBC1D5, DOP1A, AP4B1-AS1, SPAG7,
BACC1, LY75-CD302, L3MBTL2, TNFAIP8, LOC100131655, SGPP2, RUBCN, ZNF267, TNIP2, SSH2, MIR497HG, ITGAX, ARHGEF7, LOC653739, GOLGA8B, ALDOC, PLAC8, VWCE, JAK3, GCSAM, HCST, LOC100652768, RHOG, BORCS6, TBC1D22B,
RASSF4, MGAT3, DOK3, PSME1, GLRX, MUSTN1, AFF1, CTSW, LCK, ARHGDIB, ATP10D, STAT5A, SIPA1L1, GOLGA8A, B2M, TLR1, CLIP2, NDE1, AGPAT5, DRAM2, TNFRSF14, FDXR, DMXL1, PFKL, SLC11A1,
ZNF827, EIF2AK2, GANC, PRKCD, ARR3, LOC401320, PIP5K1C, DNHD1, WSB1, IFIT3, OAS1, ASCC3, MBNL1, RNU2-1, RNU2-2, CYFIP2, GTPBP1, ATP5IF1, VASP, RBM6, SYNE3, LINC00539, ZNF767P, EHD4, SH2D3C,
PKIG, JAK2, GRHPR, PPIEL, AGAP5, HECW2, NFKBIA, TNFSF12, CFLAR, ANKRA2, TMED8, MALT1, ARRDC3-AS1, LYN, MIR4453, BATF3, ADORA2A, BCAS4, PPP1R21, PSTPIP1, INPP5B, DDX60, MGRN1, GFOD1, KIAA1614,
UCP2, MIR4453HG, TEX9, RAP1A, BTG2, TMEM198B, BIRC6, GNAI2, MVD, CYB561A3, EGR2, NEIL1, DENND11, FSD1L, INTS9, ANKRD37, TLR9, HLA-F-AS1, NAPSA, MIIP, C2orf42, SMAP2, TBC1D17, TMEM217, GGA3,
CFLAR-AS1, CD37, EPM2AIP1, LOC653160, NECAP2, EHD1, TRAPPC1, RASGRP3, LOC100506499, RAB9A, TNFSF12-TNFSF13, RRN3P3, CARMIL2, RNASET2, CD83, ZNF589, CCDC74A, RNF213, LOC100294362, SCAMP2, BTNL9, UVRAG, HERC1, WASHC4, DENND1A,
MED26, PPM1M, ADAR, AFTPH, IFIT1, ESAM, CNTRL, LOC100506486, TAPBP, CRTC2, P2RY11, ELL, AP1G2, ACTR8, PRMT2IP, TEC, LPAR5, CHMP4A, SH3TC1, ZDHHC14, TRAF3, EPS15, TMEM266, PRDM2, LOC286367,
NAALADL1, LINC01061, ACADM, RNF157, ARMH1, PPP1R18, IRF1, NDST2, RAB4B, UBR5, KDM4B, NT5C3A, RAB8A, LRCH1, FBRS, ZFAND4, CCDC61, ARMH3, ADD1, CTC1, RNF34, ALOX12, CD274, ITGAL, PML,
NUMB, SRSF5, INTS6L, SH3BGRL, FAM117A, BFSP2, MIOS, ALPK1, RFX5, RELT, TRIM26, KDM4C, CLEC4A, FOCAD, DENND3, C16orf86, GHRL, OST4, PIK3C2B, NLRC3, ZFP36, KLLN, MICAL1, C2orf81, CXXC1,
NADSYN1, DNAJC4, ZNF775, CD72, ORMDL3, ZC3H12C, SLC12A6, EHMT1, SFT2D1, IFIT5, TMCC3, CFAP57, CLK3, MBD2, MACROD2, SEC31B, TBC1D2B, LOC100505942, ZFYVE26, AGAP2, CNPPD1, RNPC3, STK4, CRYZ, PARP3,
ATP2A1, ANKZF1, UBXN1, TTN, NEK9, PTEN, NFKB2, VPS33B, TYMP, NSMCE3, PNISR, SPG11, TBKBP1, POTEI, RABGAP1L, ATP13A1, MBD1, REC8, WASHC1, RASSF2, MREG, ATAD2B, THTPA, TINF2, CPOX,
BCL2A1, SELENOH, GATM, LCT, RNF157-AS1, TTC41P, ARAP1, DENND6B, CYREN, TNFSF13, TICAM1, C4orf33, ZNF292, LOC100289511, ACOX3, RPS6KA1, PPAN-P2RY11, CRYBG1, ATM, OGA, ABCA7, PAPLN, ZNF789, ARAP1-AS2, CTSS,
C19orf38, TRIM66, GGA2, MRPL53, RGS19, ZDHHC18, RBP5, SRA1, DENND4A, NIM1K, SOAT2, PGBD4, ZNF224, GRK3, BTN2A2, MEI1, SGSM3, OXA1L, GRK6, TRPV2, CBY3, MIR4517, SOWAHD, LINC01126, DENND2D,
ARFGAP2, DUSP5, POTEJ, PREX1, ST6GAL1, PPP6R1, LOC100128164, SMCO4, ARID3B, HIC1, HDAC10, TTN-AS1, LYRM9, LOC100507283, ANKDD1A, NUDT22, PRPSAP2, MIR3916, IDNK, ATG16L2, SNX8, RIC1, TUBGCP6, EIF4ENIF1, PEX26,
CDK9, CARF, ANK1, ARPC5L, GPHN, ZFP36L1, STIMATE-MUSTN1, INCA1, SLC25A42, TANK, BST2, CFP, MIR922, LINC00265, MCCC1, TAOK3, CCR10, OGT, SAP30L-AS1, TCF7, MYLIP, ZNF154, ADAM8, SLC25A12, TP73,
MIR210HG, RPS17, PDCL3P4, PPARGC1B, CXCR5, EBLN3P, SYNGR2, BMS1P4, SLC43A2, GEMIN2P2, HMGA1P4, SIGLEC10, MST1, ZSWIM8, DEF6, VIPAS39, FBXO33, TPK1, S100PBP, MIR186, SYVN1, PARN, ZNF226, CD4, CARD8,
PCED1B, EDEM1, FGD3, CALM3, MIR4639, GPN2, EML2-AS1, DZANK1, APBB3, IKBKE-AS1, LTB, FBXW4, PHF21A, ARHGAP45, SLC35A4, STK38L, SNORA73A, MEF2B, IKBKE, NKTR, JPH4, RNF19A, RAD51-AS1, DUS2, STX7,
SUGP2, CLDN20, TSPAN12, TXNDC11, ACTMAP, POLR1HASP, HIVEP1, TLE5, TTC9, BTN2A3P, FDPS, ADORA2A-AS1, CCSAP, PBXIP1, MPI, GRIPAP1, LINC00174, FRMD8, TRIM25, CTRL, ZFC3H1, SNX1, BORCS8-MEF2B, IFI16, IKBKB,
LOC100129781, SPATA32, CCDC159, HMGN3-AS1, RABEP1, MATN1-AS1, TSC22D4, FEZ1, ACAT2, PCBP1, MTA2, ZNF671, AMY2B, TUT7, SNORD45B, PSTPIP2, SNORD94, CCDC88C, MAN2C1, NIPSNAP3B, LINC01588, LOC100289495, MARCHF8, SREBF2, MYBPC2,
FBXO41, LOC391322, AGPAT3, CCDC39, IRAK4, ACHE, VASH2, RFFL, SLC7A6, CUL9, LOC400927, LOC100506544, SNAP23, SMG1P3, NFATC2IP, ARID1B, ACTR3, STARD9, APOBR, RMRP, XRN1, FYN, LINC01023, FBXO10, SS18L2,
SAP25, LIMD1, TTC31, PROB1, PPAN, ZNF441, GADD45B, DYNLT2, MOV10, ERMARD, REL, ACTR2, MUC12, MALAT1, N4BP2L1, DDX17, CLCN6, RPL29, KCNAB2, ZNF160, SDHAP3, CTSO, ADCY7, TMEM243, CDK5R1,
NLRP1, KDM2B, RAD51L3-RFFL, GRB2, ZNF513, PHACTR1, CHMP5, STIMATE, TIFA, COX17, GRN, MIR1204, PCNX1, DCDC2B, RBBP6, SWAP70, PBX3, SCLT1, INPP4A, CD164, SLX4, STK17B, PACS1, ZNF79, PUS10,
H4C16, ACO2, PARP9, EFCAB13, GLCCI1, AP1B1, PMS2P2, ASPHD2, DGKZ, ACBD4, TRAPPC10, ARID3A, PRDM1, SNORA73B, PARP8, GPATCH8, GCH1, SH3BP1, B4GALT6, MIR1254-1, ZSCAN30, TCEANC2, PLCB2, S1PR2, MIR5047,
DNAH1, LOC100506538, TTC21A, AKAP11, VRK3, BMF, PPP3CC, LOC153684, CHADL, CCDC13, RPS29, CAPN11, KRABD3, RPL10A, MTMR14, SNORA16A, B3GALT4, LOC100379224, LOC100506746, WNK1, CAMTA2, CAPZB, CYP2D6, LIME1, TXN2,
SHOX2, NMI, PFKFB1, HMGN3, SHOC2, TENT2, MITD1, PHKG2, SLC7A7, MTMR4, ETS1, GTF2F1, DOT1L, SNX5, ERAP1, FAM78A, MIR761, LSS, VCPKMT, POLM, CEP85L, STX16, MFN1, PJVK, BCL2,
SLC2A6, ABHD6, ZNF609, TTLL3, CNDP2, ARL6IP5, PLXNC1, LRCH4, ARSA, PTPN7, PIK3C3, CNPY3, ZNF335, MCTP1, VAMP5, ARPC1B, DTX2P1-UPK3BP1-PMS2P11, MRPS31, TTF2, LOC100506804, PRKAR2A-AS1, TRADD, TP53TG1, GRK2, TLN1,
SNORA26, MAP2K6, DDHD1, RPS9, ANXA2R, CALHM2, SH2B2, TSSK4, NUP210, CCDC18, PIP4P1, RECQL5, RPL26, EML2, BCKDHA, MIR4750, OSBPL7, IL27RA, SCOC-AS1, SPHK2, RPS19, SLC2A5, BORCS8, ZNF586, MATN1,
IFI6, NHLRC3, LOC90834, PLCL2, SHLD1, TFB1M, GOSR1, ZSWIM8-AS1, KBTBD8, ALKBH6, IRF3, TTC14, LIMD1-AS1, EXOG, PBX2, BMP8A, SNORD2, ERVK13-1, PDCD4, MLLT3, IL12RB2, DENND4B, DBI, EED, EFNA5,
SLC25A53, ZEB1-AS1, PIDD1, ETV7, SRF, LENG8, PMAIP1, SF3B1, STX16-NPEPL1, INTS3, MDM2, MDFIC, AMBRA1, ZNF594, GGA1, MED28, NAPA, TRAF5, CHD2, FCSK, WRAP73, TMOD1, NLRX1, COMMD6, STAG3,
ASB16-AS1, SIRAL2, SMG1P1, MVK, PIM2, BLOC1S2, C1D, SMC6, UBA3, RUSC1-AS1, PLEKHG2, AKT2, ARGLU1, MIR4315-2, HDAC3, CBLB, EAF2, LOC100505564, PPWD1, LPCAT1, TRIM56, DHRS1, LOC100506379, EBLN2, DCAF11,
CENPC, ZNF710, CUTALP, LOC646778, ORAI2, TLE3, MGC15705, TYW3, ZNF782, ANKRD33B, SNORD58C, UBE2N, GNRHR, BIRC3, LOC648987, LOC100288846, LRBA, LIPA, EME2, SLC25A6, SNORD59A, KDM5A, ARHGAP4, LINC00324, ZNF296,
NSUN4, RBCK1, SNN, HTR2B, PTP4A3, PISD, ACTA2, CHST12, NKAPP1, USP45, ASB16, COMMD3, NEURL2, MYH11, SNORA44, ATF6B, ARHGAP27, ZMIZ2, SNORA71E, SHKBP1, ZMYM6, UBALD2, TMEM175, FLJ38717, HSD17B7,
RNF4, GM2A, NHLRC4, IFNAR2, HMBOX1, ZNF18, WASHC2C, ELMOD3, LOC100129518, PRAG1, RPSAP9, DGLUCY, FADS2, CRTC3, ARHGAP31, MIDEAS, PMS2P9, MIR4687, SRP14-DT, LRRC28, LITAF, KCNIP2, LINC00999, IFI27L2, ZZEF1,
CCDC28A, ARHGAP10, AGAP6, PGPEP1, STX18-AS1, ICOSLG, FLOT2, APBA3, C15orf62, MYL5, PEX2, PAN3-AS1, FCRLB, MRPL39, GSAP, SESN2, ACAA1, ELF1, CAPN3, LOC728743, CBX7, SEC61B, NPC1L1, HEMK1, WDFY1,
RPL3, KIF9-AS1, SNORA6, SPATA9, RN7SK, RIOX1, TRAPPC6A, TNFRSF10B, CASP3, OXCT1, PPP1R7, SCO2, LYL1, LOC100132356, COMMD8, IVD, IL15, MAPKAP1, MEF2A, RPL13, FRYL, STK16, PIK3R1, SAMD10, CLIC2,
BLTP1, KCTD18, LOC729603, MIR4680, SNORA48, TRIM52, TFAP2E, PRDM15, NRN1L, SNORD10, NOP53, ASMTL, MFAP1, ZNF266, GBP2, INTS6-AS1, GIT2, TRIAP1, AGFG2, LARP7, RANBP10, MLLT6, MEF2D, CSNK1G1, RB1,
ZNF563, ECHDC2, IFFO1, EOLA1, PPP6R2, ZRANB2, NDUFA10, TSLIG1, POLL, PHYKPL, ETV6, TBCK, C6orf163, LINC00847, FNBP4, CLK1, CAMK1D, RGL1, NUP62, FSCN2, SNORD50A, PLEKHA2, ABCA5, CCDC71, LOC646471,
ANKRD23, NPPA-AS1, D2HGDH, PLA2G6, VMAC, ARAP2, DEPDC5, EIF2D, FHOD3, TTC9C, HCG27, SETD2, AKR1A1

Low expression (275):
BZW2, CERS2, TXNRD3, FCHO2, RAVER2, LRRC59, APLP2, DESI2, ANKMY2, PRKCI, NORAD, B3GNT4, GUSBP2, ACVR1B, TYRO3, RBFOX2, TMEM65, ADAM32, LLGL1, SPIN1, SETD7, SBF2, MPP3, MVB12B, FOXO3,
C1orf53, STK39, KDM7A-DT, ERFE, RHEB, RASAL2-AS1, KBTBD2, PPFIA1, CLTCL1, MED13L, TSC22D1, ULBP2, CMTM4, SNX18, UAP1, PCDHB14, DNAAF3, DNAJB1, NDFIP1, SLC3A2, SMAD6, HSDL1, TXNRD1, RTN3, RAET1E-AS1,
CCDC40, VAT1, THRA, RFK, IL11, ARMC2, MEX3D, NAA50, RCN2, PXYLP1, CEP126, RPN1, TBC1D16, TMEM147, LRP11, PGRMC1, SLC49A4, NR2F6, ITGB1, MEIS1, ATP6V1B1, NBPF1, TCF7L2, RTKN2, RAB23,
OSBPL1A, CEBPB, CNIH4, VAMP3, ACVR1, CMTM8, SLC48A1, MIR4720, ID1, MTCL1, SNX30, YIPF6, IPO7, SLC27A4, P3H4, TRIP13, MIR3911, PTS, NHERF2, NLN, SBDS, PDZD7, TMEM33, ITSN1, SLC41A1,
PCDHB10, CBX8, DPY19L4, ZMYM1, LOC283335, CUX1, CALU, PAQR3, TP53BP2, MATCAP2, TECR, MAP4K3, TEAD3, PPP1R36, LINC00963, SLC25A27, ZNF252P, CCDC149, OAT, ZDHHC9, ADI1, DNAJC22, ADAM15, CCDC112, ASAP3,
C1orf198, NOTUM, GLCE, C8orf33, ACVR2A, NFE2L2, EVI5, PHC2, SPRED2, ATP6V1C1, HACD3, NOS1AP, ANKS6, CFAP43, REXO2, SOCS5, STXBP1, MTFR1, LOC100128130, TSC22D1-AS1, TBX1, ERLIN1, TLE1, HSF2BP, ABCB9,
BMP1, WDR45B, UQCC2, CACHD1, TOR1AIP2, PAQR5, SMAD5, NGRN, MMGT1, CNOT12, SLC7A8, PPP2R3A, RAB11FIP5, MAP6D1, LOC338667, STX3, USP2-AS1, IER5L, POMGNT2, SLC1A5, HEBP1, BPNT2, METTL9, SCAMP1, FUBP3,
TMC7, MPHOSPH6, DSTN, LOC100128077, ZNRF3, MXRA7, MAGI3, PPP2CB, RGS9BP, SHANK3, FAM222A, DLG5-AS1, SBF2-AS1, KDELR1, PARD3B, SLC25A18, PHLDB1, DUSP14, GTF2IRD2P1, CTBP2, FAM47E, PMP22, LAPTM4A, FOSL2, TNFRSF12A,
ALX3, GPD1L, HTR7P1, BFSP1, SERINC5, BCL6, USP53, ZNRF2P2, TMEM158, BAIAP2-DT, DNMT3B, LOC100507547, FAM20B, NEK11, COPRS, CHN2, KDELR2, COLGALT1, IGF1R, AQP6, ACVR1C, SIM2, TMEM121B, CLCN2, ARL4A,
FAM131B, NECTIN2, FOXP1, ARRDC4, ARHGAP39, PRDX6, FAM219A, GGCX, ZBTB42, TMEM52, LOC646762, ALPK3, DSTYK, RAD1, ZCCHC14, NKAIN1, SELENON, LZIC, MPIG6B, ZIC2, MAP3K6, OCRL, CDON, ACTL6A, LOC100506136,
IRX5, PPFIA3, NFIA, EXT2, C1orf226, MTSS2, MICAL2, CCNO, HPCA, CLPTM1L, TMED1, SEZ6L2, SPIRE2, CARD10, PEMT, RYK, RAB2A, CDR2L, MIR4754, TEAD1, ASB13, OSBPL5, CCDC85C, MIR3605, LINC00933

Gene list: CCRF-SB
